microRNA set: forebrain morphogenesis (GO:0048853)
Species: Rattus norvegicus
Database: miEAA, GO Annotations indirect mature

microRNAs (9):
- rno-miR-21-5p
- rno-miR-144-3p
- rno-miR-21-3p
- rno-miR-26a-5p
- rno-miR-216a-5p
- rno-miR-212-3p
- rno-miR-351-5p
- rno-miR-26b-5p
- rno-miR-132-3p
